mitochondrial large ribosomal subunit
Xenopus laevis, Gene Ontology annotations

The larger of the two subunits of a mitochondrial ribosome. Two sites on the ribosomal large subunit are involved in translation: the aminoacyl site (A site) and peptidyl site (P site).

Identifier: GO:0005762
Parent terms: is a organellar large ribosomal subunit; is a mitochondrial protein-containing complex; part of mitochondrial ribosome
Aspect: cellular component
Evidence codes: IEA electronic annotation; ISS sequence or structural similarity

Genes annotated directly (6):
- mrpl55.L (mitochondrial ribosomal protein L55 L homeolog): part of, IEA
- mrpl52.S (mitochondrial ribosomal protein L52 S homeolog): part of, IEA; ISS
- mrpl52.L (mitochondrial ribosomal protein L52 L homeolog): part of, IEA
- mrpl40.S (mitochondrial ribosomal protein L40 S homeolog): part of, IEA
- mrpl41.L (mitochondrial ribosomal protein L41 L homeolog): part of, IEA; ISS
- mrpl41.S (mitochondrial ribosomal protein L41 S homeolog): part of, IEA; ISS

Genes annotated directly: part of, ISS (6):
- mrpl15.L (mitochondrial ribosomal protein L15 L homeolog)
- mrpl20.L (mitochondrial ribosomal protein L20 L homeolog)
- mrpl24.L (mitochondrial ribosomal protein L24 L homeolog)
- mrpl28.L (mitochondrial ribosomal protein L28 L homeolog)
- mrpl45.L (mitochondrial ribosomal protein L45 L homeolog)
- mrpl51.L (mitochondrial ribosomal protein L51 L homeolog)
